Stargardt disease 3
Rattus norvegicus, Alliance of Genome Resources disease annotations

A stargardt disease that is characterized by macular pigmentary changes and yellow flecks and macular retinal pigment epithelium defects and has material basis in heterozygous mutation in the ELOVL4 gene on chromosome 6q14.

Identifier: DOID:0061238
Synonyms: Macular dystrophy, autosomal dominant, chromosome 6-linked,; Macular dystrophy with flecks, type 3; Stargardt-Like Macular Dystrophy, Autosomal Dominant; STGD3
Parent terms: is a Stargardt disease
Evidence codes: IEA electronic annotation

Associated genes (1):
- Elovl4 (ELOVL fatty acid elongase 4): implicated via orthology, IEA based on ELOVL4 (Hsa)
